microRNA set: GO0001558 regulation of cell growth
Species: Rattus norvegicus
Database: miEAA, miRWalk GO mature

microRNAs (3):
rno-miR-133b-3p, rno-miR-30c-5p, rno-miR-133a-3p
